Organism: Homo sapiens
Source: Harmonizome dataset DisGeNET Gene-Disease Associations
Set type: disease
Association: gene-disease associations curated from genetic association studies
Measurement: genetic association by data aggregation from genome-wide association and other genetic association studies

Genes (685):
SCML2, TOP2B, ADGRB1, CDKN1B, PRDM2, L3MBTL2, CALCR, AQP6, MSH3, MAP3K1, CD163, ADRA2B, HGF, S100A6, GPR137, GRK2, NOTCH1, EIF4E3, DCDC2, PRDX1, EZR, TREH, SLCO6A1, IGF1, SMARCA4,
FRZB, SERPINE1, MAP3K8, NEUROG1, CASP8, SCG5, PLEC, AKT1, SKP2, MCM10, POLB, MAP2K5, C3, BTG3, PTGDS, IRS1, CDK4, VIM, FUT4, NPR3, CDK2AP2, RASSF1, APRT, EFS, EHMT1,
PIK3CB, SDC1, MPL, EPHX1, MED27, H3C12, SYP, CRK, VEGFA, PDGFRB, NEURL1, IFNB1, SPZ1, S100A1, POLDIP2, RFX1, BAX, GFAP, ALOX5, MYB, DVL2, ATM, ZBTB18, CDK5, CIB1,
CDH1, UBE2J1, GSTM1, VIP, MXI1, RAF1, PCGF2, PIK3CG, CCN2, TCF3, PNMT, PPM1D, TRIM13, LDHA, EPHA1, GJA1, SPOPL, SMARCB1, PSCA, DIS3L, TF, EIF4G1, COMP, PRUNE1, METAP2,
BECN1, STMN1, EPHA7, FOXR2, NR1I2, GRPR, DAPK1, FBXW7, MT-CO2, FAT1, ESR1, FASLG, PHF5A, RPP14, BMI1, REST, SLC5A5, MBD2, PAX3, IRS2, ACHE, L1TD1, NEUROD1, HPGDS, POU4F1,
RBPJ, PCNA, TTR, TDG, DNER, BRCA1, HOXB4, CDK2, MCM3, PRAME, ABCG2, MET, SGK1, TP73, MPEG1, PSMD9, ZNRD2, ASPG, BCL2, NNAT, EIF4E, WNK4, KCNH5, GRK5, HMGA1,
RIOX1, S100A9, AURKB, KCTD11, SLC8A1, LAT, UHRF1, ZMYM3, PAX6, SMAD3, CRABP2, MDM4, SSTR4, CASP3, PDCD4, H3C7, SPARC, CDCA7L, TRIM32, AR, NRP1, MAPK1, SOX4, DMBT1, NES,
PRKAR1A, PARP1, PDGFRA, APEX1, COL9A1, TP53BP1, BRD4, CTNNB1, USP37, CXCR6, LAMC2, SOCS6, FBN2, SIRT1, INPP5E, JAG2, AHSA1, IL2RB, KAT2B, CDCA7, SLC52A2, SLC7A5, FZR1, USP7, RELA,
TPM3, NRL, LAMTOR2, MAP3K2, FABP4, MGMT, MCM4, EPHA3, GSTM2, TTK, VAV1, NTRK1, LIN28A, NHLH1, SKA3, BRCA2, HLA-A, EDNRA, EPHB2, SH3GL1, BRAF, TICAM2, IFNG, CREBZF, SOX2,
ERBB4, HK2, IDO1, ITGA2, TGFB2, TSC22D1, FLI1, L3MBTL3, ATOH1, EIF5A2, AFM, KDM6A, IDUA, C3AR1, SLC1A2, PKM, MAP3K20, CUX1, FAS, GSN, KAT6A, BDNF, EFNA5, DRD4, ROR2,
SOCS1, MARK2, CDC25A, DDX31, CDK6, PCDH10, ITGA5, HELLS, PMS2, MCL1, H3C3, EPHB1, ELAVL1, EBF3, KDM4B, PTK2B, GSTK1, CCR2, IL6, MAPK14, RPH3AL, WEE1, TCF4, PRDX3, KMT2B,
TAFAZZIN, TRPC4, ARHGAP36, HMGB1, AURKA, IGF2, DCX, NOS1, IDH2, TWSG1, TFRC, GJB2, HDAC9, H2AX, MSH6, CCL2, JAG1, ACTB, BCR, MAPK8, PROM1, SNAI1, COL9A3, PCYT1A, CYP3A5,
BCAT1, CRX, KLF4, TOP1, KMT2C, DNMT3A, CDKN2C, SUN2, DDX42, MYCN, PRSS55, ABCC8, H3C6, FGF2, KCTD15, CCND2, LIG4, BRPF1, CYP2B6, EFNB1, NTRK2, LIFR, POLD3, SLIT2, PTPN11,
TOP2A, ARL13B, ATG16L1, MCM2, KMT2D, ARHGAP24, GLI1, H3C2, CTSB, S100A10, ZNF331, SESN2, CREBBP, MELK, ZNF521, CCNE1, GSTT1, ZIC1, BMP2, POLD1, NR1I3, HSP90AA1, PPARA, CSF1R, MMP9,
AKAP12, MDM2, COMMD3-BMI1, ASS1, KDM4C, NFKBIA, BRD2, MEF2A, CAMK1, PPARD, MFAP1, SMN1, SFRP2, RITA1, SCN8A, TIMP3, HAND1, EPAS1, CRISP2, KCTD6, RPL30, GORASP1, GFI1B, CXCR4, DHFR,
ARR3, TEAD4, TMED7, GNL3, TCF7L2, HDAC5, ATP7A, IRF2, SMN2, PPP1R15A, CDK16, DNMT3B, NR4A1, HOXA5, COL9A2, NGFR, TRIM59, FSTL5, MKNK1, HHIP, ALK, NGF, KIF3A, DHDDS, LIN28B,
HIF1A, CASR, CD99, MMUT, IL17A, OTX1, TP53, TMEM200A, SPP1, COL18A1, PTEN, PTTG1, H3C4, PIN1, GDI2, HCLS1, GPR68, TMED7-TICAM2, PRMT5, PID1, CHPT1, GRAP2, NRP2, LRPPRC, DKK3,
SRC, MAD1L1, AIMP2, PTCH2, BIRC2, CASP9, MAPK7, FAP, BAG3, SET, CDK9, GAB1, H3C8, NBN, SST, MAP2, RAC1, PTCH1, CDKN2B, CHRM2, SLC16A1, WDR11, CALB1, MKNK2, JAK2,
H3C1, PRL, TNFRSF1B, EEF1D, MTA1, E2F1, OTX2, CIZ1, SFRP1, TNFSF10, CRMP1, RBP2, ERBB2, GLI3, INSM1, GNRH1, HPSE, GPR37L1, IRF1, MXD3, MAP4K1, BCOR, MNT, MYCL, WNK1,
GPR42, EEF2K, MTOR, AXIN1, BARHL1, HEY2, UNC5B, RRM1, GABRA5, FOXG1, SOX9, H3C10, CYP1B1, IL4, KBTBD4, ALX4, NTN1, F2RL3, CCM2, MAPK3, RASGRP3, MAP2K7, CCND1, CADM1, SPG7,
GRHL3, EIF4EBP1, SMO, KIF22, H3C11, LPAR2, S100A4, MAP2K1, KDR, TGIF2, CYP1A1, BRD3, PTPA, KCTD21, PAWR, BRS3, FOXS1, OLIG2, DNMT1, WNT5A, ADRA1A, IL23A, PDIK1L, PAFAH1B1, CDK1,
GLI2, THBS2, RAD51, RNF19A, SNAP25, SMYD4, CXCL12, ITGAV, CALR, DNAJC15, PIK3CA, GRIA1, GRM4, ABCC1, SUB1, HDAC1, SLC25A16, DTL, EZH2, EGF, IDH1, HMOX1, STAT3, PPARG, SLC6A8,
GPC3, SON, MAP2K2, CSNK1A1, ADAM8, TNF, SCARB1, KIT, PVR, NTF3, GFI1, CHEK1, PSIP1, KHDRBS3, NOS2, CSF2, ABR, PIAS3, IGFBP3, GNAS, DAB2IP, SOCS3, WLS, LYAR, SUFU,
AHR, KMT5A, TBC1D9, SIGLEC7, KDM6B, LASP1, MCM7, SHH, EIF4A2, DDX3X, PIK3CD, HUWE1, CDKN2D, REN, CDH2, TSC2, MXD1, CDKN2A, CDH5, ITGB1, CILK1, KDM1A, BTG2, FOLR1, SPINT2,
STRADA, KHSRP, TUBB3, RICTOR, MYC, TYMS, NT5E, GSR, TNFRSF10A, POMGNT1, HOXA10, CD24, DKK1, PECAM1, TNKS, RPS27, ABCB1, CHD7, RNF8, MYO18B, SYT1, CD1D, EGFR, PAX5, IGF1R,
ESRRB, NTRK3, TNPO1, RPS20, HIC1, THBS1, MSI1, MTSS1, MAP3K3, PLK1, MAP4K4, MMP14, SOX11, RALGDS, SF3B6, GPR161, GCN1, YAP1, FECH, CD276, MEIS1, PLAU, GRK6, MAP1LC3B, RIOX2,
GRB2, GYS2, F3, ASPM, S100B, APC, EFNA3, CXADR, MARCKSL1, LIF, APOE, SNCA, CCNB1, IL6ST, MMP2, ELAVL2, ESR2, IFI27, ACKR3, ACP3, FOXM1, PTGS2, OVCA2, CD274, CLDN11,
SULT1E1, EYA1, HES1, COL1A2, DCTN6, F2R, POU5F1, KIF14, CSF3, TERT

Gene list: Adult Medulloblastoma
Link: https://www.disgenet.org/browser/0/1/0/C0278876
